Organism: Drosophila melanogaster
Source: TFLink, small- and large-scale evidence

Targets (1):
- Rlip (Ral interacting protein)

Transcription factor: brwl (brickwall)
